Gene set: PC(18:3(9Z,12Z,15Z)/15:0)
Species: Homo sapiens
Database: Harmonizome dataset HMDB Metabolites of Enzymes
Link: http://www.hmdb.ca/metabolites/HMDB08198
Set type: metabolite
Association: protein-metabolite associations by manual literature curation
Measurement: association by literature curation

Genes (77):
ABCB4 APOA5 ARFGAP1 ATP10A ATP10B ATP10D ATP11A ATP11B ATP11C ATP8A1 ATP8A2 ATP8B1 ATP8B2 ATP8B3 ATP8B4 ATP9A BDH1 CEPT1 CHKA CHPT1 CLC LCAT LPCAT1 LPCAT2 LPCAT3
LRAT LYPLA1 LYPLA2 MOGAT2 PCTP PCYT1A PCYT1B PEBP1 PEBP4 PEMT PITPNA PITPNB PITPNM1 PITPNM2 PITPNM3 PLA2G10 PLA2G12A PLA2G12B PLA2G15 PLA2G1B PLA2G2A PLA2G2C PLA2G2D PLA2G2E PLA2G2F
PLA2G3 PLA2G4A PLA2G4B PLA2G4C PLA2G4D PLA2G4E PLA2G4F PLA2G5 PLA2G6 PLB1 PLCD3 PLD1 PLD2 PLD3 PLD4 PLD6 PLSCR1 PLSCR2 PLSCR3 PLSCR4 PLSCR5 PLTP PNPLA6 PTDSS1 SCGB1A1
SGMS1 SGMS2
